Organism: Homo sapiens
Source: ChEA3 tissue library, other lower GI
Content: genes co-expressed with the factor in samples of this tissue

Co-expressed genes (300):
HIGD2B, ZNF70P1, ZSWIM5P3, MEF2AP1, QRSL1P2, RNASEH2CP1, RP11-216P16.6, XTBD1P1, PPIAP32, RP11-307N16.7, EFCAB14P1, AC108059.4, MTND2P11, DRD5, RP11-216L13.21, RPS24P18, COPS8P2, HMGB1P19, ALG1L15P, ZNF890P, CTD-2014B16.2, RP11-39E3.4, HTR5A, ZNF519P3, HNRNPA1P6,
RP11-864G5.1, RP13-977J11.5, RP11-390K5.1, RP11-298A10.1, PDCL3P5, RP11-108O10.8, SSX4, SSX4B, RP1-138B7.6, EZH2P1, EIF3LP2, RP11-70F11.2, PABPC1P2, GS1-115G20.2, H2AZP4, NDFIP1P1, LLNLR-304A6.2, RP11-513D4.1, BTF3P5, RPL35AP35, TOMM20L, AC243945.1, MTATP6P27, RP4-612B18.3, CTD-2105E13.6,
AC016142.1, AC104981.1, AL133335.1, CCT6P4, RP11-112N23.1, ALG3P1, RP11-397G5.2, RPL23P2, DEFB132, BTF3P7, CXXC1P1, NBPF2P, OR1N2, GLULP4, RUMY3, AC114755.7, GRK6P1, EPHB1, EEF1GP4, TEX38, CTD-2114J12.1, RANP8, RP11-1109M24.13, CH17-431G21.1, RPL24P8,
HNRNPCL1, CCDC116, OR7E66P, CCNB3, POU3F1, FAM86JP, RPL37P25, RPL21P106, RP11-181C21.4, NANOS3, RP11-257K9.8, RPL5P25, CCKBR, ANKRD33, RPL5P9, RP5-988G15.1, RP11-401E5.2, AC009245.3, ZNF77, TMEM270, AC009065.1, RPSAP15, RP11-771F20.1, DYNC1I2P1, HSD17B1P1,
RP11-941H19.2, RP11-478C6.5, HIPK4, ADCY10, PIANP, RPL29P19, ARMC10P1, ATOH7, ALG1L1P, RP1-278E11.3, UBE2F-SCLY, DIRAS1, TEX13C, RP11-19G24.1, CTC-398G3.2, RPS26P15, RPL12P21, RPL5P15, KLHL40, RP11-306K13.1, RP11-823P9.3, CYP2T3P, AC006445.6, CERS3, RP11-234N17.1,
TBX15, RP11-651P23.4, CLEC4F, CDCA3, DOC2GP, RPS7P7, ARMC12, CH17-140K24.8, AURKA, BUB1, CNN2P1, ERAL1, CDCA5, CHCHD10, LY6G6C, GNGT2, CIT, HTR5BP, UPK2, UBE2T, RP11-350O14.18, RP11-289A15.1, KCNC1, GPM6A, TFAP4,
FANCG, KCTD13, AC079834.1, FN3KRP, AKAP3, AC004158.1, KRT18P48, AURKB, SLC1A4, QRFPR, RPL7AP6, RP11-356M20.1, TCEA2, GINS2, FZD9, AC066615.1, RPS2P44, RPL7P48, RPS15AP24, AC018638.1, MTND5P2, HEXIM2, RP11-155G14.5, RNF175, RP11-290O12.1,
KRT8P35, RASSF10, LPCAT4, RP11-392P7.1, TOX2, ANKRD13B, RP11-685B14.3, TP73, CALB2, RPL10AP1, ZFYVE21, TICAM2, FAM53B, C10orf143, RP11-306I1.1, ZNF319, SMC1B, RPS10-NUDT3, ISCA2P1, RP13-198D9.4, SKA3, RP11-889L3.1, PLK1, HSPB2, HSF2,
PLPPR3, ZNF362, DLG4, FDXR, PTTG1, CTD-2248H3.1, POU4F2, RP11-101O6.2, CRYBB1, RP11-211N8.3, AC017081.1, AC017081.3, ZNF205, APOBEC3B, PIMREG, IGFALS, ZFAT, TTC13, PRRT1, CDC20, UBE2C, ZNF416, IKZF4, XG, CDH10,
GRM1, PFN4, OLFML2B, AC012358.4, CCDC97, NMNAT3, GABRA3, AKNAD1, CLCNKB, C1QTNF4, CDIPTOSP, VSX1, ASIP, RP11-58A11.2, UNKL, KLK13, MXD3, CHST11, ZIM2, BUB1B-PAK6, HMGB1P11, SNAPC5P1, TRBV7-2, HROB, RP11-744K17.8,
SSX2B, CDKN2A, RBM11, PTPRN2, SNX25P1, SEPTIN3, CDCA8, HJURP, TMCO6, ZNF414, ANKRD2, PMS2P5, RTEL1P1, TRMU, HS3ST4, RP4-597J3.1, KCNAB1, AC008565.1, AC005262.4, RPL3P13, RPL7P32, C19orf67, CCER2, CORO6, BIRC5,
SALL2, OR13C5, RP1-169K13.3, POLR2J4, AC008810.1, AL135745.1, AF111168.1, RPL23P11, H3P4, HNRNPA1P3, RP11-349G13.1, CST7, HAUS5, PCDHB2, RP11-517P14.7, RP11-1396O13.2, FIZ1, PKD1L1, RPL12P25, ZNF384, STAU1, SERPINH1P1, CYP51A1P3, DDX28, MELK

Transcription factor: NR2E1 (nuclear receptor subfamily 2 group E member 1)
